Organism: Homo sapiens
Source: Enrichr library PFOCR Pathways 2023
Set type: genes read from a pathway figure of a published paper
Resource: https://pfocr.wikipathways.org/

Genes (9):
CA9, CAR9, EIF4E, KRAS, MTOR, PML, PTEN, TSC1, TSC2

Gene set: PMC3134378 F3
Study: PMC3134378
